Organism: Homo sapiens
Source: miEAA, miRTarBase mature

microRNAs (4):
hsa-let-7b-5p, hsa-miR-16-5p, hsa-miR-193b-3p, hsa-miR-484

microRNA set: INTS5
